microRNA set: Abhd14b
Species: Mus musculus
Database: miEAA, miRTarBase mature

microRNAs (2):
- mmu-miR-34b-5p
- mmu-miR-425-5p
